Meniere's disease
Drosophila melanogaster, Alliance of Genome Resources disease annotations

A vestibular disease characterized by vertigo, low-pitched tinnitus and hearing loss.

Identifier: DOID:9849
Synonyms: auditory vertigo; auditory vertigos; Aural Vertigo; Meniere's Syndrome; Meniere disease; Menieres Disease
Parent terms: is a endolymphatic hydrops
Evidence codes: IEA electronic annotation

Associated genes (7):
- bib (big brain): implicated via orthology, IEA based on AQP4 (Hsa) | marker via orthology, IEA based on AQP4 (Hsa)
- CG7560 (uncharacterized protein): implicated via orthology, IEA based on MTHFR (Hsa)
- Drip (drip): implicated via orthology, IEA based on AQP4 (Hsa) | marker via orthology, IEA based on AQP4 (Hsa)
- Eglp1 (Entomoglyceroporin 1): implicated via orthology, IEA based on AQP4 (Hsa) | marker via orthology, IEA based on AQP4 (Hsa)
- Eglp2 (Entomoglyceroporin 2): marker via orthology, IEA based on AQP4 (Hsa) | implicated via orthology, IEA based on AQP4 (Hsa)
- Eglp4 (Entomoglyceroporin 4): marker via orthology, IEA based on AQP4 (Hsa) | implicated via orthology, IEA based on AQP4 (Hsa)
- Hsc70-1 (Heat shock protein 70 cognate 1): implicated via orthology, IEA based on HSPA1A (Hsa)
